Organism: Macaca mulatta
Source: Gene Ontology annotations
Aspect: molecular function
Evidence codes: IEA electronic annotation

Genes annotated directly (1):
- DDO: enables, IEA

GO term: D-glutamate oxidase activity
Catalysis of the reaction: D-glutamate + H2O + O2 = 2-oxoglutarate + H2O2 + NH4+.
Identifier: GO:0047821
Parent terms: is a D-amino-acid oxidase activity
